Organism: Homo sapiens
Source: CellMarker 2.0
Tissue: Peripheral blood
Condition: normal

Marker genes (5):
- CSF2 (colony stimulating factor 2): experiment (PMID 35196398)
- GZMB (granzyme B): experiment (PMID 35196398)
- IFNG (interferon gamma): experiment (PMID 35196398)
- IL22 (interleukin 22): experiment (PMID 35196398)
- ZBED2 (zinc finger BED-type containing 2): experiment (PMID 35196398)

Cell type: Responding conventional T cell, Peripheral blood
Papers: Distinguishing activated T regulatory cell and T conventional cells by single-cell technologies. Immunology 2022 (PMID 35196398)
